PMC6514096 F4
Homo sapiens, Enrichr library PFOCR Pathways 2023

Study: PMC6514096
Set type: genes read from a pathway figure of a published paper
Resource: https://pfocr.wikipathways.org/

Genes (11):
- ADA (adenosine deaminase)
- DNM1L (dynamin 1L)
- HIF1A (hypoxia inducible factor 1 subunit alpha)
- MFN2 (mitofusin 2)
- MTOR (mechanistic target of rapamycin kinase)
- PINK1 (PTEN induced kinase 1)
- PTEN (phosphatase and tensin homolog)
- SIRT1 (sirtuin 1)
- SIRT3 (sirtuin 3)
- SOD2 (superoxide dismutase 2)
- UCP2 (uncoupling protein 2)
